bh4 domain binding
Homo sapiens, Harmonizome dataset GO Molecular Function Annotations 2015

Interacting selectively and non-covalently with the BH4 domain of a protein of the Bcl-2 family. All anti-apoptotic proteins contain BH1 and BH2 domains; some also contain an additional N-terminal BH4 domain, which is almost never seen in pro-apoptotic proteins. Loss of the BH4 domain can diminish or abrogate anti-apoptotic function or even impart outright death-promoting properties to the protein. (Gene Ontology, GO_0051435)

Link: http://amigo.geneontology.org/amigo/term/GO:0051435
Set type: molecular function

Genes (1):
- PXN (paxillin)
